response to immobilization stress (GO:0035902)
Rattus norvegicus, miEAA, GO Annotations indirect mature

microRNAs (6):
- rno-let-7d-5p
- rno-miR-1-3p
- rno-miR-145-5p
- rno-miR-155-5p
- rno-miR-203a-3p
- rno-miR-27a-5p
